# Tessier number 4 facial cleft

Organism: Homo sapiens
Source: Orphanet rare diseases and associated genes

A rare oblique facial cleft characterized by a congenital unilateral or bilateral oculo-facial defect beginning at the upper lip lateral to the Cupid's bow, then running lateral to the nasal wing, to the lower eyelid lateral to the inferior punctum. Involvement of the facial skeleton begins between the lateral incisors and the canine tooth, involving the maxillary sinus, and ending at the infraorbital rim. Variable involvement of the eye can result in micro- or even anophthalmus.

Associated genes (1):
- SPECC1L (sperm antigen with calponin homology and coiled-coil domains 1 like): disease-causing germline mutation(s), PMID:21703590

Identifier: ORPHA:141258
Parent terms: is a Oblique facial cleft; is a Genetic facial cleft
